Organism: Mus musculus
Source: singleCellBase
Tissue: Limb muscle

Markers, PMID 30283141 (1):
- Vcam1 (vascular cell adhesion molecule 1)

Cell type: Satellite cells, Limb muscle
Papers: Single-cell transcriptomics of 20 Mouse organs creates a Tabula Muris
